Organism: Homo sapiens
Source: Enrichr library DisGeNET
Set type: genes associated with a disease
Resource: https://www.disgenet.org

Genes (10):
ABCB1, CCR5, CYP2R1, S100B, APOBEC3G, CUL5, NOS2, TBC1D9, CXCL12, DHCR7

Set: pediatric AIDS
